# mmu-miR-187-3p

Organism: Mus musculus
Source: RegNetwork

Targets (125):
- Sh3rf1 (SH3 domain containing ring finger 1)
- Trim24 (tripartite motif-containing 24)
- Jdp2 (Jun dimerization protein 2)
- Lamtor4 (late endosomal/lysosomal adaptor, MAPK and MTOR activator 4)
- Zfp335 (zinc finger protein 335)
- Cox6a2 (cytochrome c oxidase subunit 6A2)
- Ltb (lymphotoxin B)
- Myo5b (myosin VB)
- Gfpt1 (glutamine fructose-6-phosphate transaminase 1)
- Dip2c (disco interacting protein 2 homolog C)
- Abhd16a (abhydrolase domain containing 16A)
- Lmcd1 (LIM and cysteine-rich domains 1)
- Myrf (myelin regulatory factor)
- Anks3 (ankyrin repeat and sterile alpha motif domain containing 3)
- Itga2b (integrin alpha 2b)
- Cebpb (CCAAT/enhancer binding protein beta)
- Gsg1l (GSG1-like)
- Nudt13 (nudix hydrolase 13)
- Nup93 (nucleoporin 93)
- Fhip1b (FHF complex subunit HOOK interacting protein 1B)
- Arrdc3 (arrestin domain containing 3)
- Zfp788 (zinc finger protein 788)
- Pfkfb3 (6-phosphofructo-2-kinase/fructose-2,6-biphosphatase 3)
- Stk24 (serine/threonine kinase 24)
- Dusp3 (dual specificity phosphatase 3 (vaccinia virus phosphatase VH1-related))
- Jade1 (jade family PHD finger 1)
- Ap1g1 (adaptor protein complex AP-1, gamma 1 subunit)
- Apc (APC, WNT signaling pathway regulator)
- Spink12 (serine peptidase inhibitor, Kazal type 12)
- Aqp4 (aquaporin 4)
- Ttc27 (tetratricopeptide repeat domain 27)
- Gm9949 (predicted gene 9949)
- Acsm2 (acyl-CoA synthetase medium-chain family member 2)
- Senp5 (SUMO/sentrin specific peptidase 5)
- Rimbp3 (RIMS binding protein 3)
- Commd8 (COMM domain containing 8)
- Fam81a (family with sequence similarity 81, member A)
- Mgp (matrix Gla protein)
- Ccnjl (cyclin J-like)
- Il36a (interleukin 36A)
- Nup35 (nucleoporin 35)
- Agbl5 (ATP/GTP binding protein-like 5)
- Nell2 (NEL-like 2)
- Lcorl (ligand dependent nuclear receptor corepressor-like)
- Cav2 (caveolin 2)
- Ppp1r14bl (protein phosphatase 1, regulatory inhibitor subunit 14B like)
- Galnt14 (polypeptide N-acetylgalactosaminyltransferase 14)
- Bcl6 (B cell leukemia/lymphoma 6)
- Pdap1 (PDGFA associated protein 1)
- Qtman (queuosine-tRNA mannosyltransferase)
- Srpx2 (sushi-repeat-containing protein, X-linked 2)
- Ccdc78 (coiled-coil domain containing 78)
- Supt5 (suppressor of Ty 5, DSIF elongation factor subunit)
- Itsn1 (intersectin 1 (SH3 domain protein 1A))
- Slc35a2 (solute carrier family 35 (UDP-galactose transporter), member A2)
- Alox5ap (arachidonate 5-lipoxygenase activating protein)
- Csgalnact1 (chondroitin sulfate N-acetylgalactosaminyltransferase 1)
- Fam13b (family with sequence similarity 13, member B)
- Icam2 (intercellular adhesion molecule 2)
- Etf1 (eukaryotic translation termination factor 1)
- Ptrh1 (peptidyl-tRNA hydrolase 1 homolog)
- Sgsh (N-sulfoglucosamine sulfohydrolase (sulfamidase))
- AU018829
- Kcnj11 (potassium inwardly rectifying channel, subfamily J, member 11)
- Osr2 (odd-skipped related 2)
- Fbn1 (fibrillin 1)
- Slf2 (SMC5-SMC6 complex localization factor 2)
- Vsig1 (V-set and immunoglobulin domain containing 1)
- Ermap (erythroblast membrane-associated protein)
- Ttc24 (tetratricopeptide repeat domain 24)
- Lrrc8d (leucine rich repeat containing 8D)
- Dgki (diacylglycerol kinase, iota)
- Pax3 (paired box 3)
- Sla2 (Src-like-adaptor 2)
- Scgb3a2 (secretoglobin, family 3A, member 2)
- Prkcb (protein kinase C, beta)
- Dguok (deoxyguanosine kinase)
- Bicc1 (BicC family RNA binding protein 1)
- St7l (suppression of tumorigenicity 7-like)
- Atp2b1 (ATPase, Ca++ transporting, plasma membrane 1)
- Cby2 (chibby family member 2)
- Bud13 (BUD13 homolog)
- Camk2d (calcium/calmodulin-dependent protein kinase II, delta)
- Zfp354a (zinc finger protein 354A)
- Tesmin (testis expressed metallothionein like)
- Atp2b2 (ATPase, Ca++ transporting, plasma membrane 2)
- Phaf1 (phagosome assembly factor 1)
- Gltp (glycolipid transfer protein)
- Rbm26 (RNA binding motif protein 26)
- Mtcl3 (MTCL family member 3)
- Camta1 (calmodulin binding transcription activator 1)
- Tenm4 (teneurin transmembrane protein 4)
- Dcp1a (decapping mRNA 1A)
- Vegfa (vascular endothelial growth factor A)
- Htr2c (5-hydroxytryptamine (serotonin) receptor 2C)
- Med12l (mediator complex subunit 12-like)
- Tial1 (Tia1 cytotoxic granule-associated RNA binding protein-like 1)
- Alb (albumin)
- Msn (moesin)
- Rangrf (RAN guanine nucleotide release factor)
- Prdm8 (PR domain containing 8)
- Nol7 (nucleolar protein 7)
- Gcg (glucagon)
- Zbtb8a (zinc finger and BTB domain containing 8a)
- Anxa2 (annexin A2)
- Mical1 (microtubule associated monooxygenase, calponin and LIM domain containing 1)
- Plekhb1 (pleckstrin homology domain containing B1)
- Serpini2 (serine (or cysteine) peptidase inhibitor, clade I, member 2)
- Myh10 (myosin, heavy polypeptide 10, non-muscle)
- Cda (cytidine deaminase)
- Ceacam14 (CEA cell adhesion molecule 14)
- Fmn1 (formin 1)
- Il20 (interleukin 20)
- Stk36 (serine/threonine kinase 36)
- BC030476
- Hoxd3os1 (homeobox D3, opposite strand 1)
- Neurog2 (neurogenin 2)
- Hira (histone cell cycle regulator)
- 5930403N24Rik (RIKEN cDNA 5930403N24 gene)
- Creb3l4 (cAMP responsive element binding protein 3-like 4)
- Pax6 (paired box 6)
- Kcnh3 (potassium voltage-gated channel, subfamily H (eag-related), member 3)
- Dchs1 (dachsous cadherin related 1)
- Mindy1 (MINDY lysine 48 deubiquitinase 1)
- Mmp11 (matrix metallopeptidase 11)
